Organism: Homo sapiens
Source: ChEA3 tissue library, breast
Content: genes co-expressed with the factor in samples of this tissue

Co-expressed genes (300):
AL360294.1, RBFOX3, GPHA2, MTCYBP10, GGT3P, PLEKHD1, OTOG, OR5B3, KRTAP10-10, ZP3, RP11-228G3.1, GGTLC4P, ESCO1, HNRNPA1P40, MED15P7, INKA2, RP11-359P18.5, TAAR5, DNAJB3P, MRPS33P3, NUTM1, CCDC149, OR6C4, RFPL3, KRT18P4,
GAMTP2, RP4-593A12.1, IGKV2OR2-1, EXOSC3P2, RP11-478B9.3, OLIG3, KRTAP9-3, C9orf85, FEM1AP4, LLNLF-136C3.1, RP11-544H14.1, TMEM97P2, MED15P6, RP11-615I2.3, AC007136.1, DKKL1, NEK4P2, PRAMEF26, AC090505.5, MIPEPP1, MTND2P20, FAM220BP, AC009014.3, PRDX3P3, ATOH1,
UNC93B6, IGHV2OR16-5, CDK20, RABL2B, OR52A1, KCNK16, AC069154.4, ABC9-43961700F1.1, TECTB, RP11-48O20.5, CA15P1, AC073091.2, AKR1D1P1, RP11-434C1.5, RP4-614C10.1, RP11-158L12.2, CEACAMP5, RP11-575G13.3, RP11-88L20.1, AC073150.6, AKR1B1P6, GGTLC5P, AF121897.4, SOST, RP11-224O19.5,
MYCLP2, CTD-2343P13.1, HNRNPA1P69, CCL17, KRTAP9-2, RP11-118D22.3, RP11-385M4.3, GOLGA2P1, REXO1L3P, RP11-278L15.4, ELOCP32, FLYWCH1P1, AC004987.10, RP11-638O6.1, AC007908.1, TMEM273, MAGEB5, RP11-21G20.4, RP5-1059H15.1, RP11-98L5.5, LINC02694, RP11-758H6.1, RP11-278L15.3, RP11-427E4.1, RP11-98P2.1,
MTHFD2P4, FEM1AP2, ANKRD63, IGHV3OR16-16, RPS12P15, ANKS6, ARL5AP2, CTC-327F10.1, P2RX6, HOXB1, CCNB1IP1P1, GSTA5, QRSL1P2, RP4-810F7.1, OR52B2, RP11-12A20.4, RP11-366M4.18, AL133247.3, DCAF13P3, MTND4P21, HYAL6P, CTD-2315A10.2, MTND4P25, ELOCP30, STRCP1,
RP4-753D5.3, TP53TG3GP, TBC1D22A, CFC1B, SNX18P23, CCDC187, PRPH, OR5AK3P, RP4-663N10.3, STRC, SPATA31C2, OR51R1P, RP11-365D9.1, OR4R3P, GPR61, CDIPTOSP, AKR1B10P1, RFPL3S, SIGLEC11, RCC2P7, RP11-295B17.6, RPL7P25, AC074117.13, ZNF526, RP11-138A23.1,
FEM1AP1, CICP13, GLI1, PRAMEF11, AC005077.5, PHKBP1, RP11-265D19.7, JADE2, RP11-740D6.3, GGT8P, BPIFA4P, CCNT2P1, VAX2, RP11-986E7.2, RAB9BP1, ACCS, CTD-2008P7.7, NUP210P1, CES4A, CCDC140, RP11-813B8.2, TEX56P, OR1P1, PIP5K1P2, MTND5P23,
C19orf84, RAET1M, CTD-2336O2.2, MROH3P, KRTAP12-3, PHB1P2, MTND6P10, CSTP2, HMGB4, RP11-428F18.2, KRTAP9-8, RP11-144A16.5, RP11-344L13.1, RP11-191L9.5, TRBV6-4, OR51I1, OR8B12, LILRP1, GUCY2GP, RP11-96K14.1, GPN2, ZNF790, RCC2P5, ARGFXP1, RNF113B,
RP11-249C24.12, RNF138P2, RPL5P16, C1orf94, YRDCP2, NME1P1, RPS11P6, SPATA22, OR10AF1P, RP11-505K9.3, GRAMD4P1, BNIP3P2, ACER1, CDC20P1, SATL1, RP11-507J18.1, CFL1P7, RP4-609E1.2, RP11-272M24.2, HCN4, RP3-455E7.1, PHB1P14, TUBB8P5, RP6-186E3.1, ZNF346,
MTHFD1P1, OR7E4P, LRTM2, PRAMEF17, STKLD1, RP3-486D24.1, EIF2AP4, C2CD4D, RP11-841C19.4, RP3-474G15.1, ZNF214, IL31RA, SPDYE19P, IGHVIII-67-4, FSD1, BCLAF1P1, AF003529.2, ZNF705G, TPRKBP1, HAUS8, UBE3AP2, OR10J6P, RP11-12A20.13, GTF3AP6, SEMA4F,
AC009541.1, OR51E1, CCL24, AC213203.1, MARCHF10, TPTE2, OR5AL1, KLF18, GAS2L2, RP11-203I2.2, NPC1L1, PMS2CL, FAR2, GGTLC3, OR10N1P, GOLGA8S, KRT18P24, ANKRD33, PTPRVP, KRT18P3, SLC25A53, RILP, AL928654.7, ZNF587P1, IGHV1OR15-2,
RP11-468N14.10, RP11-34E5.4, ZNF19, PRDM15, DDX39BP2, CEND1, ITIH6, RP11-534I8.1, ZSCAN10, SRMP1, KIAA1614, FGF22, KRT18P45, GDF5-AS1, GPR3, RNF112, KLF14, CCT6P2, FRG1HP, OR52S1P, PPIAP7, OR5AR1, OR11J5P, RPEP5, KCNK4

Transcription factor: ZNF16 (zinc finger protein 16)
